Set: PMC10610100__F2
Species: Homo sapiens
Database: Harmonizome dataset PFOCR Pathway Figure Associations 2024
Description: Protein–protein interaction (PPI) network map of the KEGG enriched signal pathway of differential genes (Pathway Figure Optical Character Recognition, )
Study: PMC10610100
Link: https://pfocr.wikipathways.org/figures/PMC10610100__F2.html
Set type: pathway
Association: protein-pathway associations extracted from figures in published literature
Measurement: association by literature curation

Genes (23):
AGT, AR, ENAH, FMO1, FMO3, FOS, GGT5, GPX3, GUCY1A2, HHIP, LCP2, LPAR5, MAOB, NPY, NR5A1, PDE10A, PPARA, PRKG2, RAC2, RGS14, RGS2, TEK, VIP
